protein-fructosamine 3-kinase activity
Homo sapiens, Gene Ontology annotations

Catalysis of the reaction: ATP + a [protein]-N6-D-fructosyl-L-lysine = ADP + H+ + a [protein]-N6-(3-O-phospho-D-fructosyl)-L-lysine.

Identifier: GO:0102194
Parent terms: is a kinase activity; is a catalytic activity, acting on a protein
Aspect: molecular function
Evidence codes: IBA biological aspect of ancestor; IDA direct assay; IEA electronic annotation; NAS non-traceable author statement

Genes annotated directly (1):
- FN3K (fructosamine 3 kinase): enables, IDA PMID:11016445; NAS PMID:11016445; IDA PMID:11522682; IDA PMID:11975663; 2 more
